microRNA set: GO0008234 cysteine type peptidase activity
Species: Homo sapiens
Database: miEAA, miRWalk GO mature

microRNAs (68):
- hsa-let-7d-3p
- hsa-miR-183-5p
- hsa-miR-30c-5p
- hsa-miR-148b-3p
- hsa-miR-17-5p
- hsa-miR-10a-5p
- hsa-miR-7-5p
- hsa-miR-744-5p
- hsa-miR-222-3p
- hsa-miR-92a-3p
- hsa-miR-98-5p
- hsa-miR-27b-3p
- hsa-miR-151a-3p
- hsa-miR-125b-5p
- hsa-miR-103a-3p
- hsa-miR-18a-3p
- hsa-miR-23b-3p
- hsa-miR-574-3p
- hsa-miR-615-3p
- hsa-miR-155-5p
- hsa-miR-16-5p
- hsa-miR-101-3p
- hsa-miR-375-3p
- hsa-miR-339-5p
- hsa-miR-186-5p
- hsa-let-7f-5p
- hsa-miR-26b-5p
- hsa-miR-124-3p
- hsa-miR-935
- hsa-miR-1180-3p
- hsa-miR-32-5p
- hsa-miR-342-5p
- hsa-miR-330-3p
- hsa-let-7d-5p
- hsa-miR-1-3p
- hsa-miR-19b-1-5p
- hsa-miR-92b-3p
- hsa-miR-210-3p
- hsa-miR-148a-3p
- hsa-miR-296-3p
- hsa-miR-132-3p
- hsa-miR-192-5p
- hsa-miR-193b-3p
- hsa-miR-106b-5p
- hsa-miR-877-3p
- hsa-miR-204-5p
- hsa-let-7b-5p
- hsa-miR-1226-3p
- hsa-miR-215-5p
- hsa-miR-93-5p
- hsa-miR-877-5p
- hsa-miR-484
- hsa-let-7a-3p
- hsa-miR-128-3p
- hsa-miR-30a-5p
- hsa-miR-196a-5p
- hsa-miR-320a-3p
- hsa-miR-505-3p
- hsa-miR-331-3p
- hsa-miR-181b-5p
- hsa-miR-335-5p
- hsa-miR-146a-5p
- hsa-miR-149-5p
- hsa-miR-1229-3p
- hsa-miR-122-5p
- hsa-miR-671-5p
- hsa-let-7a-5p
- hsa-miR-421
